# rubeosis iridis

Organism: Homo sapiens
Source: Harmonizome dataset DISEASES Text-mining Gene-Disease Association Evidence Scores
Set type: disease
Association: gene-disease associations from automated text-mining of biomedical literature
Measurement: association by text-mining

Genes (9):
- VEGFA (vascular endothelial growth factor A)
- RPTOR (regulatory associated protein of MTOR complex 1)
- APEH (acylaminoacyl-peptide hydrolase)
- SLC6A1 (solute carrier family 6 member 1)
- SERPINF2 (serpin family F member 2)
- INS (insulin)
- PF4 (platelet factor 4)
- SYP (synaptophysin)
- ENO2 (enolase 2)
